Disease: hypophosphatemic nephrolithiasis/osteoporosis 2
Species: Caenorhabditis elegans
Database: Alliance of Genome Resources disease annotations
Description: A hypophosphatemic nephrolithiasis/osteoporosis that has material basis in heterozygous mutation in the SLC9A3R1 gene on chromosome 17q25.1.
Identifier: DOID:0080078
Synonyms: NHERF1-RELATED CONDITION; NPHLOP2
Parent terms: is a autosomal dominant disease; is a hypophosphatemic nephrolithiasis/osteoporosis; is a renal tubular transport disease
Evidence codes: IEA electronic annotation

Associated genes (1):
- nrfl-1 (Na(+)/H(+) exchange regulatory cofactor-like protein nrfl-1): implicated via orthology, IEA based on CG10939 (Dme), NHERF1 (Hsa)
